microRNA set: mitotic spindle
Species: Mus musculus
Database: miEAA, miRPathDB GO Cellular component mature

microRNAs (2):
mmu-miR-1932 mmu-miR-450a-5p
